# nuclear part

Organism: Homo sapiens
Source: Harmonizome dataset COMPARTMENTS Curated Protein Localization Evidence Scores
Set type: cellular component
Association: protein-cellular component associations by integrating evidence from manual literature curation
Measurement: association by literature curation

Any constituent part of the nucleus, a membrane-bounded organelle of eukaryotic cells in which chromosomes are housed and replicated. (Gene Ontology, GO_0044428)

Genes (2492):
NSRP1, FBL, AAAS, PHACTR3, OIP5, NPC1, DAG1, NPM2, NACC1, KRR1, PIMREG, DUX4L6, PHAX, SAP30, MCL1, PCNA, ILF3, ILF2, TGS1, ANKS1B, PAXIP1, MPHOSPH8, MPHOSPH6, MGA, NUP107,
AHRR, XRCC3, XRCC2, XRCC5, XRCC4, XRCC6, MACROH2A2, BACC1, BCL2, ELP4, ELP3, KLHDC3, ASXL1, ASXL2, HIRA, MMS19, EAF1, EAF2, FOXF2, SYNCRIP, RDM1, MEAF6, ZNF655, SNRPD3, SNRPD2,
SNRPD1, WDR12, SSRP1, MPHOSPH10, NXF2B, ANAPC1, ANAPC2, ANAPC5, ANAPC4, ANAPC7, EXOSC10, EEF1A1, GCHFR, ZFHX3, TRIM8, NUP62, NFYC, NFYB, NFYA, SKIL, AEN, ERCC6, FMR1, RGS2, LSM6,
H1-3, H1-1, H1-5, GTF2H3, GTF2H2, GTF2H1, GTF2H4, SMARCC2, SMARCC1, YBX1, NCOA6, TRAIP, FANCG, FANCE, FANCC, FANCB, FANCA, FANCM, FANCL, HNRNPA3, HNRNPA1, EMD, AFF4, AFF2, PHF20,
RPAIN, PNO1, RPAP2, INSM1, POGZ, TP63, CRNKL1, SUPT5H, TSPYL2, RRP1, RRP8, PPIE, PPID, TDP2, RBM27, RBM25, RBM22, MLXIPL, SRSF10, RAN, HNRNPR, C1QBP, SNRNP200, MKNK2, MAPT,
SUPT4H1, EED, SGF29, DROSHA, CDCA8, RELA, KLK6, COPS8, COPS2, COPS3, COPS6, COPS4, COPS5, NOAZFP, TEX10, PATL1, GPS1, GPS2, WBP4, MORF4, TGFB1I1, MRPL19, NBN, DIS3, BAP1,
ADARB1, SNW1, UPF1, UPF2, PINX1, AEBP2, MAGOH, INO80, NUP153, NUP155, CTC1, ANP32E, CTCF, SFR1, OGT, FOXE3, SKI, PHF8, PHF6, PHF2, RPS25, ATRX, CHMP1A, SNAPC4, APBB1,
WDR5, WDR4, CHRAC1, PRMT2, PSKH1, HTATIP2, CBX8, CBX7, CBX6, CBX4, CBX3, CBX2, ERCC8, ERCC1, ERCC2, ERCC3, ERCC4, CASP8AP2, NIPBL, ABL1, HNRNPU, HNRNPK, HNRNPM, HNRNPC, HNRNPF,
TADA1, TADA3, HIPK2, GAR1, AHCTF1, ISY1, XAB2, DCAF7, POLR3F, POLR3G, POLR3D, POLR3E, POLR3B, POLR3C, POLR3A, POLR3H, SCRN1, URI1, EEF1G, RPL3, FEN1, SCX, PRKDC, REST, PHF21A,
VPS25, PTGES3, SYF2, CCAR2, MTREX, SCML2, NRM, NUP214, ZMIZ2, DHX15, DGCR8, HSPA1B, HSPA1A, ELP1, CACTIN, DKC1, GCOM1, MEN1, TADA2A, CNOT12, UHRF1, DSCC1, RB1, NUDT16, RAD51D,
RAD51C, RAD51B, GATAD2A, ARL4A, SPOP, S100A16, SYNE1, SYNE2, SYNE3, DAPK3, MYBBP1A, TESPA1, COPS7B, COPS7A, CERKL, HDAC1, HDAC3, HDAC2, HDAC5, HDAC6, HDAC9, HDAC8, HDAC11, HDAC10, RSL1D1,
POLE3, ZNF703, ZC3H14, DHX8, DHX9, NUP98, XPC, NUP93, PHLDA1, SMAD1, SMAD3, PLRG1, TCEA2, LEO1, RBMXL1, PNN, CHFR, MECOM, CLIC4, CLIC1, CDC5L, SBDS, NSUN2, PAGR1, BRD8,
BRD4, BRD1, SEH1L, SRRM1, SRRM2, PLSCR1, NUP160, MAU2, CSNK1A1, GFI1B, MAGEA2B, NPAT, LMNA, COIL, RUNX1T1, SPTBN4, RPA4, RPA1, RPA3, RPA2, RREB1, PHC1, PHC3, PHC2, MACROH2A1,
NMD3, MSL2, POLDIP3, NUP85, SAP130, MORC3, DFFA, DFFB, NEK6, PYHIN1, SARNP, LMNB2, LMNB1, JMJD6, SIGMAR1, TBPL1, CLP1, KRT18, NDUFA13, SMARCE1, CLK2, CLK3, PRP4K, ZNF473, TRRAP,
TAF7, TAF6, TAF5, TAF4, TAF3, TAF2, TAF1, TAF9, ARFGEF1, FIGLA, LIN28A, SNRPB2, KIF4A, WDR74, PRPF8, PRPF3, PRPF4, PRPF6, PCF11, SMNDC1, BABAM1, NDC1, TRIM27, TRIM22, TMPO,
NUP43, PSPC1, TBC1D20, WDFY3, ALOX5AP, EXOSC9, EXOSC2, EXOSC3, EXOSC1, EXOSC4, EXOSC5, NOC2L, IFI16, TFIP11, SUN2, SUN1, GPER1, USP22, MAEA, TXNL4A, FBLL1, SP100, PARN, DDX5, DDX1,
ZNF217, IPO5, STOX1, NIFK, DDX39B, PAFAH1B1, ACTB, NOP58, CBFA2T3, SUPT7L, PIN1, PIN4, SNRNP40, ZBTB1, MED30, CASC3, FGF13, GEMIN7, RAD1, ZC3H8, NUP88, AQP1, GCM1, MED23, RPRD1A,
RPRD1B, ZNF66, NONO, PARP1, BCAS2, BNIP3L, CECR2, ANKRD2, RCC1, RCC2, NUP133, TIMM50, MSL3, AKAP8L, AGPAT3, CCNH, A1CF, PIAS2, ADRA1A, ADRA1B, NELL1, GEMIN6, GEMIN4, GEMIN5, MCRS1,
SLX1A, EIF3E, NOL11, BARD1, RALY, RBM8A, NXF1, NXF2, NXF3, CDC27, CDC26, USPL1, CSTF2, BPTF, SYMPK, TNMD, RBX1, CDC14C, CDC14B, UCHL5, SETD1A, SETD1B, HNRNPH1, HNRNPH3, HNRNPH2,
WRN, RPRD2, KLHL20, POLE, CDC23, CREB3, NUDT21, SPIN1, GLE1, PSEN2, PSEN1, RANBP17, LAS1L, RBM15B, YEATS4, STN1, UPF3B, NELFB, NELFA, NELFE, XPO1, XPO7, XPOT, GIT2, SPARC,
NFRKB, MSL1, NOLC1, DPY30, TAF5L, MED1, MED4, MED8, TCF3, PITX2, TOPORS, KAT2B, KAT2A, NFE2, SMARCB1, CIRSR, PRPF19, POLR1C, POLE2, ELL3, ELL2, DHRS2, NABP2, NABP1, TPR,
SET, TP53, CTDNEP1, POLE4, TOP2B, TOP2A, SDAD1, ABRAXAS2, SNRNP70, NUMA1, DGKQ, DDX54, COTL1, CENPF, CENPW, DHX38, DHX33, DHX35, EZH1, EZH2, PHB1, ATRAID, KANSL3, KANSL2, KANSL1,
RBM39, TP53INP1, TP53INP2, ANG, C6orf89, MRM2, RAD51, RAD50, INTS3, CORO2A, STK35, STK38, PHF5A, UTP4, SNF8, BRPF3, BRPF1, SP3, VCX, MYO1C, ANAPC13, WRAP53, CHD4, CHD7, CHD6,
CHD8, CDC73, BRF1, CDK12, CDK13, DDX23, DDX20, AFF1, DAXX, GET3, UBE2I, C1D, RNF4, RNF2, PRPF40A, ACTR8, ACTR5, LEMD3, LEMD2, CDKN1A, PELP1, S100A6, SINHCAF, URB1, RUVBL1,
RUVBL2, ZNF346, RPS3A, BRCA1, YY1, PLK3, CWC15, PCGF1, PCGF3, PCGF2, PCGF5, PCGF6, TAF1B, MX2, EFTUD2, CBY1, CPSF7, CPSF6, CPSF4, CPSF3, CPSF2, CPSF1, MDM2, SRP68, DNASE1,
MTA1, MTA2, POLR3GL, PARP16, RGPD8, FBXW7, TOR1B, PYM1, INIP, KAT8, KAT5, KAT7, ASCC1, KIF20B, MKI67, ATF7, PPWD1, MDFIC, SENP3, SENP2, BHLHE40, PPP1R8, NAA15, UBE2C, UBE2S,
BIRC5, EIF6, FMN2, RNPC3, GFI1, HINFP, PSIP1, SCAF8, RBM5, RBM4, RBMX, ALYREF, SEC13, SIRT2, SIRT1, SIRT7, SIRT6, KDM6A, SWI5, CIITA, ATN1, LBR, ATP1B4, ACIN1, MED11,
MED12, MED13, MED14, MED16, MED17, MED18, HMGA1, EIF5A, APTX, APEX1, KMT2B, KMT2A, KMT2E, LRPPRC, PML, AQR, NCBP2, NOL9, NOL8, NOL3, CDC40, ABCF1, LRCH4, OGG1, RNF43,
NCOR2, NCOR1, LRRC59, LMO4, PSMC5, WT1, PHB2, SPIDR, MATR3, THRAP3, RCHY1, SQSTM1, EPC1, EP400, SART1, WTAP, MED7, RNF169, TREX1, ATXN7, ATXN1, RNPS1, SNRPA1, TERT, PNMA1,
SRP19, SMARCD3, SMARCD2, SMARCD1, DMAP1, FTO, RTN4, SLU7, ATXN7L3, SUZ12, LSM2, SON, SUV39H1, ISG20, CXXC1, MAGEA2, THAP7, TRIM16, DDX41, DDX42, ATXN2L, PPARGC1A, PPARGC1B, RBPJ, NUP50,
PRICKLE1, NEK11, PPIL1, PLCG1, IKBKE, DYRK1A, MTDH, EPAS1, H1-0, FIGNL1, PRPF31, BABAM2, ATP11B, CTR9, ELL, NPM1, ESS2, BNIP1, BNIP2, BNIP3, EGFR, WDR82, WDR83, E4F1, USP28,
SMN2, POLA1, SMN1, MED29, MED21, MED20, MED22, MED24, MED27, PARP2, HMGXB4, BAHD1, ZCCHC8, DTL, RBM11, RBM15, RBM14, RBM19, MVP, RBBP6, MMS22L, STAU2, SMARCAD1, RAD23B, RCOR1,
STRA13, ELF4, ZRSR2, HLCS, FRG1, BOP1, SRSF6, SRSF1, SRSF2, SF3B3, SRY, LORICRIN, NTRK1, SAP18, NHP2, AKAP17A, AKAP6, AKAP8, CETN2, LTC4S, GZF1, NUCLEOLIN, GUK1, ATR, SYCP2,
SLC67A1, NSMCE2, CDC16, RRP36, ZRANB3, DNMT3A, SNRPN, SNRPB, SNRPC, SNRPA, SNRPF, SNRPG, SNRPE, DDX47, PTEN, HINT1, E2F6, U2AF1, U2AF2, TBP, SLX4, RTCA, TXLNG, RBBP7, RBBP5,
RBBP4, RAB43, MIER1, TENT4B, H2AB1, MLLT1, MLLT3, OASL, TMEM97, PEX2, RPS13, RPS10, RPS15, RPS14, RPS19, BRCC3, CENPS, EIF4A3, TFPT, FAAP20, LRWD1, MBD1, ZBTB16, DDX19B, TRIM69,
KIN, CLEC3B, INO80E, INO80B, INO80C, TAF6L, MAX, ERI1, UTP20, TBL1X, SUB1, SMARCA1, SMARCA2, SMARCA4, SMARCA5, CUL7, ANXA11, DEDD2, CIAPIN1, PA2G4, GRB2, POLR2E, POLR2D, POLR2G, POLR2F,
POLR2A, POLR2C, POLR2B, POLR2L, POLR2I, POLR2H, POLR2K, POLR2J, SIN3A, SUMO1, SUMO2, ING4, ING5, ING2, ING3, TMEM18, DEPDC1, ENY2, ICE2, ICE1, CDK2, CDK4, CDK7, CDK8, CDK9,
SUPT3H, PPIL3, RPL11, GPATCH1, TOP3A, MORF4L2, TBL1XR1, NUP205, RTF1, JAZF1, FANCF, BMI1, ADAR, SF3A1, SF3A2, SF3A3, RANBP2, UIMC1, CCNT1, HNRNPA2B1, CHTOP, COP1, RFWD3, MNAT1, SART3,
PLPP7, FAAP24, RNF20, TAF8, MYOF, DDX11L8, MYO6, NELFCD, TOPBP1, NUP42, DHCR7, XRN2, PABPC1, CTNNBL1, POLD1, POLD3, ORC4, ORC5, ORC2, ORC3, ORC1, ALKBH5, THOC3, THOC2, THOC1,
THOC7, THOC6, THOC5, RECQL5, RBM4B, CHEK2, CHEK1, GCFC2, VCX3B, PPP1CB, PPP1CC, PPP1CA, CREBRF, RING1, SETX, PBRM1, DDX11, DDX18, TRIP12, MSH2, MSH6, SFPQ, LSG1, FYTTD1, METTL3,
HCFC1, RPF1, POP1, POP5, NCAPD3, ZNF350, SMC3, SMC2, SMC5, SMC6, TOR1AIP2, STRN3, DDX3X, ANAPC15, ANAPC16, ANAPC11, ANAPC10, MYC, MYB, ALOX5, LSM10, LSM11, CCND1, CCND2, TAF13,
TAF12, TAF11, TAF10, TEP1, MAPK7, PAF1, KAT6B, KAT6A, L3MBTL1, ABRAXAS1, HJURP, ACTL6A, HSPA8, CEP85, HNRNPDL, TOP1, FOXC1, SRPK1, PES1, TMEM43, SEPHS1, SKIC8, TONSL, MED26, BLM,
ZPR1, RPS7, RPS6, RPS2, RPS9, MCM3AP, ZMYM2, ASH2L, NUP35, NUP37, BAZ1A, CREBBP, TAF9B, SF3B5, SF3B4, SF3B1, SF3B2, RLIM, CWC27, CWC22, JADE3, JADE2, JADE1, SHQ1, LSM3,
NOC3L, H2AB3, H2AB2, ATP23, ZNF224, BAGE3, SATB1, PIP5K1A, PHF12, TIA1, UBN1, BCCIP, AK6, BRIX1, CNEP1R1, ARID1B, ARID1A, MRTFA, HAT1, RRS1, USP3, USP7, NOM1, TCOF1, CKS1B,
PHOX2A, PHOX2B, NR1D1, NR1D2, RAD9B, RAD9A, ERGIC2, CALM2, CALM3, CALM1, LYAR, HOXA11, TDG, DDIT3, KDM1A, PSMB9, PSMB8, PSMB7, PSMB6, PSMB5, PSMB4, PSMB3, PSMB2, PSMB1, NACC2,
BEX1, PPP3CA, PPP3CB, BRIP1, FBXO11, BCLAF1, H2BC26, MAP1S, NDEL1, CCNA2, CCNA1, RSRC1, XRCC1, OPTN, NUP188, HES1, FAM76B, ELP2, ZNF415, EZR, TFAP4, FOXF1, RNGTT, NOTCH4, NOTCH1,
NOTCH2, NOTCH3, EHMT1, EHMT2, APEH, AGPS, NSD2, PSMD14, PSMD11, PSMD10, PSMD13, PSMD12, MOB2, RFC2, NLE1, THRB, THRA, TAF4B, INTS11, MRPS9, LSM4, H1-4, H1-2, NCOA2, NCOA1,
RIF1, ERF, HAND2, NCR1, IPMK, PGR, UBA52, FANCI, HNRNPA0, TYMS, CTSB, UBA2, PWP2, PWP1, JARID2, IP6K2, IP6K1, KATNBL1, NR5A2, NR5A1, NR6A1, FXR1, NUDC, TNKS2, INTS12,
INTS10, TXN2, AGAP2, BASP1, RRP9, PPIH, PPIG, RASL11A, RBM28, RRM2, RRM1, TSR1, SRSF11, SRSF12, USP36, HNRNPL, ABCB8, ZNF274, MAML2, MAML3, MAML1, TEAD3, TEAD2, TEAD1, TEAD4,
MAPKAPK5, MAPKAPK3, MAPKAPK2, CCDC106, XBP1, KDM2A, FOXM1, UBTF, CDCA5, RSF1, HDGF, ZNF593, NCAPH2, MAD2L2, EGR1, MLIP, PRDM9, WAPL, WBP2, PCM1, NFKB1, NFKB2, DDX24, TUT4, BMS1,
MRI1, NFATC1, NFATC2, SRRT, ALKBH2, ALKBH3, CDKN2AIP, HELQ, CLSPN, FOS, ZNF143, ZNF146, RANGAP1, NANOG, MAPK3, MAPK1, MAPK8, MAPK9, STAT5B, STAT5A, ZC3HC1, ANP32A, PRIM1, PRIM2, DAB2,
NASP, HCLS1, KRI1, C2CD4B, RPS26, RPS23, SNAPC3, SNAPC2, SNAPC1, SNAPC5, VHL, WDR3, HSD17B1, SLC29A2, GNL3L, RFC5, RFC4, RFC1, CBX5, CBX1, ERCC5, MRPS15, MRPS14, ZFPM2, BCL2L1,
SLAIN2, ARPP19, HNRNPD, SRP54, SPATA2, H4C3, H4C2, H4C1, H4C6, H4C5, H4C4, H4C12, H4C11, H4C9, H4C8, H4C13, CTBP1, CTBP2, GTF3C1, GTF3C6, GTF3C5, GTF3C4, ABTB1, RPS6KB2, POLR3K,
FOXJ2, EEF1D, RPL9, RPL4, RPL5, ZNF622, PRM1, PRM2, CAMK2D, CAMK2G, CAMK2A, CAMK2B, PTF1A, KLF4, KLF1, RARA, RARB, MCM8, CCAR1, ZFPM1, NOP14, EDF1, SUPT16H, NUP210, NOP53,
RPP40, GCH1, MXI1, AHR, TADA2B, NR2C2AP, GPBP1, UHRF2, KNL1, POM121, FHL2, DNA2, TP53BP1, KLHL7, DDB2, SYNE4, BMAL1, PSMD8, PSMD5, PSMD4, PSMD7, PSMD6, PSMD1, PSMD3, PSMD2,
KDM7A, YEATS2, TUBB, HDAC4, HDAC7, CDT1, POLD4, CEBPB, CERS2, MAN1A2, RARG, MALT1, STON2, RGS14, RGS12, UTP3, HIF3A, RNF111, NOP2, SMAD9, SMAD5, SMAD7, SMAD2, TCEA1, CUEDC2,
APP, RFX3, PUM3, NSUN5, ZSCAN4, SUPT20H, AKIRIN2, AKIRIN1, PRKACB, SCAF11, GTF2F1, GTF2F2, H3-5, H3-3B, H3-3A, MYF5, MYF6, MYOD1, H1-7, SPG11, FOXH1, STAT6, SPTBN1, H2AX, H2AZ1,
NCAPG2, PYCARD, UBE2D2, UBE2D3, UBE2D1, NUFIP1, FBXO32, CDCA7L, MRPL40, WDHD1, AURKB, ACADVL, MRPS23, ACD, SPATS2L, NGFR, FUS, RORC, RORB, RORA, KPNA7, KPNA5, KPNA4, KPNA3, KPNA2,
KPNA1, LIG4, LIG1, LIG3, PSMA3, PDCD7, RIOX2, ELANE, FOXO1, TRIM28, UTP11, RAP1GAP2, GTF3A, MAPK14, MAPK10, MAPK11, MAPK12, USO1, MRTO4, ESCO1, TYRO3, AK9, TBCA, TULP3, PSMB10,
SKP2, SKP1, H3C2, H3C3, H3C1, H3C7, H3C8, H3C4, H3C6, H3C12, H3C10, H3C11, PRRX1, SLC7A5, IPO7, IPO4, NRBP1, CMPK1, RAD21, NR2E1, NR2E3, CEP70, SF1, PAFAH1B2, NOP56,
ETS2, ETS1, JUN, JUP, REV1, NPAS2, SNRNP48, PURB, PURA, UBB, UBC, MED31, H2AC25, FGF18, TMX1, PUM2, H3-4, CEP170, DUT, TFDP2, TFDP1, MIS18A, ZBED1, PTBP1, RFC3,
ANKRD1, GATAD2B, CHAF1A, CHAF1B, IPPK, PTPN2, PTPN6, PSMA2, PSMA1, PSMA7, PSMA4, PSMA5, FOXO3, FOXO4, CCNC, CCNO, CDC25C, CDC25B, CDC25A, POT1, PIAS1, PIF1, SMG6, GRWD1, HMGB2,
HMGB1, KIF18B, EIF3A, DBF4B, DNAJB9, SAE1, POLR1F, HOMEZ, CASK, TTF2, TTF1, ANXA4, POU5F1, MRGBP, CPT2, CDC20, LIN54, LIN52, PPP1R12A, PPP1R12B, NEDD4L, BANF1, DDX52, DDX50, DDX56,
EGLN3, EGLN2, FAAP100, GTF2A1, GTF2A2, CSTF1, CSTF3, JMJD1C, HNRNPUL1, TXN, TCF12, POLB, PSMD9, POLI, POLH, NLRP5, SNX15, CTDSP2, NEUROD1, STAG2, STAG1, HMGA2, BRAP, HAX1, IQSEC1,
XPO5, XPO6, TBL3, MED6, MDN1, UTP18, PITX1, CSTB, MAFK, MAFF, MAFG, GPRC5B, RCN2, KMT5C, SMC4, PRPF18, TRAF6, PABPN1, POLR1A, POLR1B, POLR1D, NR2F6, NR2F1, DHRS4, NOCT,
SNAI2, SUGP1, MAP3K7, KMT5A, RRM2B, MASTL, CCDC86, IDH3G, DGKH, ARID5A, CENPO, CENPN, CENPK, CENPI, CENPH, CENPU, CENPT, CENPQ, MIF4GD, CABIN1, NR4A2, NR4A3, NR4A1, NDUFB4, TENM2,
TENM1, RXRG, RXRA, RXRB, FTSJ3, THEMIS, RAD52, INTS2, INTS1, INTS7, INTS6, INTS5, INTS4, INTS9, INTS8, SURF2, SURF6, UTP6, MAP2K3, MAP2K6, PSMF1, TBXT, CSNK2A1, ETV4, ETV6,
SP1, ZC3H15, XPA, HMG20B, CREB1, TMC6, TMC8, LARP4B, API5, TUBG1, MRPL23, MYO16, MYO10, SMAD4, DR1, TERF2, TERF1, CHD3, CHD5, CHD9, CAPG, PRDM16, MPG, MCPH1, REPIN1,
RRP1B, NOVA1, BRF2, RRP12, RRP15, ACAT2, PRKAA2, ITGB3BP, DDX21, SPEN, GNAZ, AGFG1, NMNAT1, H2BC18, H2BC21, MGMT, RNF8, RNF6, CDKN1B, S100A3, URB2, GMNN, KIF2B, ENSA, BRCA2,
KIF23, SMURF1, SMURF2, SYCE3, GTPBP4, TIPIN, PLK1, PLK4, POLQ, ZBTB33, ZBTB32, SMC1A, TRIM41, PFDN2, HMGN5, DBF4, CCNE2, CCNE1, WWTR1, BMAL2, GABPA, NOC4L, GLIS2, SREBF2, SREBF1,
DIMT1, RPS6KA1, RPS6KA2, RPS6KA3, RPS6KA5, RPS6KA6, PPP2R3B, TJP2, TOR1A, CHCHD1, PNKP, CTDP1, H4C16, WDR55, TLK2, TACC2, KIF20A, RPL36, RPL34, RPL35, ATF4, ATF6, ATF1, ATF3, ATF2,
BUB1B, PTGER3, SNRNP25, GUCY2D, GUCY2F, SENP5, SENP1, TRA2A, DNTTIP1, DNTTIP2, CD2BP2, PMF1, GCKR, NAA16, NAA10, UBE2T, HAUS7, H2BC5, H2BC6, H2BC7, H2BC8, H2BC1, H2BC3, H2BC4, H2BC13,
H2BC14, H2BC15, H2BC17, H2BC9, H2BC10, H2BC11, H2BC12, TNFAIP1, NXT1, EBNA1BP2, H3C13, H3C14, H3C15, REL, CAD, MRE11, VRK1, NR2C2, NR2C1, FBXO5, TAL1, YWHAZ, KDM6B, TNFSF13, TNFSF12,
CCT5, STAG3, CTNNB1, IMP3, IMP4, KHSRP, TIMELESS, FANCD2, EP300, MED10, MED15, SLC30A5, SLC30A1, ESRRA, ESRRB, RPP38, NSMF, RPP30, NCBP1, ZNF45, LIN37, NOL4, NOL6, FAM156A, CDC45,
MEF2C, MEF2A, SLC16A3, TTN, PQBP1, SLBP, HIF1A, PRKAB2, PAX4, PAX6, PAX8, NRBF2, PEX14, OSBPL3, OSBPL6, LMO2, ATPAF2, PSMC1, PSMC2, PSMC3, PSMC4, PSMC6, SAP30L, MCM7, MCM6,
MCM5, MCM4, MCM2, PKMYT1, VDR, ZBTB42, NF2, ATXN3, NIBAN2, USF1, CCNB2, CCNB1, TCF7L2, CASP6, CASP7, CASP3, AKT1, SRP14, NCF2, TNKS, SOX18, SOX17, HES5, HES6, KPNB1,
SMUG1, OSBP, CRBN, MUC1, TSG101, CXXC5, HOMER2, THAP2, FABP1, PPP1R9B, SCMH1, TXNDC2, PRMT7, NUP54, TRIM33, JUNB, PPARG, PPARD, PPARA, DDB1, H4C15, H4C14, N4BP1, HEATR1, DEDD,
GNL3, GNL2, H1-10, SDR9C7, ASF1A, ASF1B, PALB2, CUTC, ARFGAP2, PPP3R1, BYSL, TERF2IP, ESRRG, ZNF506, NUAK1, POLA2, NR1H4, NR1H2, MED25, SEPTIN7, SEPTIN2, ZCCHC7, ARID3A, RAE1, MUTYH,
BTN3A3, GRHL1, NR3C2, NR3C1, RRN3, P3H4, BCAR1, SOX2, CRTC1, NUSAP1, NR1H3, GOLGA3, CAMK4, MCM10, SIX1, FAM32A, ZMAT5, MYBL2, PSMA6, SRSF5, SRSF4, SRSF7, SRSF3, SRSF9, HNF4G,
HNF4A, CRY1, WEE1, DNAJC8, DNAJC2, ATM, TAOK2, SERGEF, ERBB4, DPF2, DPF3, DPF1, PRKAG2, DDX46, ELAVL1, HINT3, E2F5, E2F4, E2F3, E2F2, E2F1, SNORA25, GTF3C3, GTF3C2, RBBP9,
RBBP8, RBM34, NARF, TENT2, PPP2R5D, FOXD3, THUMPD3, NKX2-2, NKX2-1, CDC6, CDC7, TINF2, DMPK, DMP1, TLE3, TLE2, TLE1, TLE4, MBD4, MBD3, MBD2, REXO2, REXO4, FIGN, IRF3,
IRF2, IRF1, IRF7, IRF9, ZBTB17, ZBTB18, TRIM68, NRF1, PARK7, MAD2L1BP, PAK1, CUL1, CUL2, SP140, NR1I3, NR1I2, SIN3B, ZNF638, UBLCP1, CDK1, PRKCA, PRKCD, RPL13, RPL18, RPL19,
KAT14, DTX2, RB1CC1, DMC1, CENPC, CENPA, CENPP, ARID4A, BAZ2A, SPRTN, LEF1, IVNS1ABP, GHRHR, RANBP1, TSPO, ARNT, CCNT2, APOBEC1, PLCB1, ESR2, ESR1, TBX5, TMEM38A, TMEM38B, BDP1,
PCBP2, PCBP1, LZTS1, AR, IWS1, TIMM13, MYOG, RNMT, STK24, KDM4A, CRACR2A, PSME2, PSME3, PSME1, NUP58, MIS18BP1, NOP16, CDKN2A, TATDN2, NFATC3, SORL1, POLD2, NUB1, ID1, ORC6,
NR0B2, NR0B1, NLK, DISP3, ELOA, ELOB, ELOC, PPM1E, PPM1A, GINS2, GINS1, GINS4, VCX3A, SOCS7, VPS72, PGRMC1, POLR1G, FMR1NB, GTF2E1, GTF2E2, MSH3, FOXK1, METTL1, PDPK1, ZNF687,
POP7, TXNRD1, UBE2E1, MCM3, POU2F1, SIVA1, KIFAP3, MBIP, SPC24, MRPS31, SNUPN, GATA6, GATA4, GATA5, GATA2, GATA3, GATA1, RPS27A, TAF1C, TAF1A, CLOCK, AATF, ABHD14B, KDM4C, CARM1,
LY6K, ACTL6B, PPP2R2A, NTHL1, DAP3, SRPK2, NDC80, GCK, NUTF2, SNAPIN, PAPOLA, RPL21, SNRNP35, ACSL5, AP1AR, EMG1, ZMYM4, GTF2B, APOBEC3D, APOBEC3G, APOBEC3F, DHFR, LPIN1, RSPH4A, ATRIP,
HUS1, STX16, ESCO2, HEYL, DUSP4, DUSP7, DUSP6, DUSP3, RBL1, RBL2, HEY2, HEY1, SP110, SUMO3, PDS5A, PDS5B, SPI1, RAD17, LDB1, LIN9, PHF10, STUB1, CDV3, ZCRB1, GORAB,
FKBP6, LAT, SNU13, YAP1, SUDS3, SAPCD2, MDC1, NHLH2, RPL10A, USP1, TGIF2, TGIF1, NIN, STAT3, STAT2, STAT1, FZR1, NFIB, NFIC, CAVIN1, SYCE1, U2AF1L4, LSM5, SREK1, DLX5,
P2RX1, P2RX3, P2RX2, P2RX5, P2RX4, P2RX6, ZCCHC12, RPS24, BUD13, CITED2, EIF5A2, P2RX7, MACO1, MGST2, MGST3, USP39, CIB1, MSH4, PMS1, PMS2, TCF4, TCF7, POLR1E, MIXL1, POLR1H,
LGALS3, SYCE2, HNRNPA1L2, RPS19BP1, TCF7L1, LSM7, POM121C, TP73, RBM17, RETSAT, MLH3, MLH1, NKX2-5, NEXMIF, DDX19A, SCRT2, NAA38, RUNX2, RUNX3, ITPR3, MSH5, PRKRIP1, PRPF38A, PRPF38B, RANGRF,
IGF2R, HOXA10, ZNF830, HOXB13, UNC50, MEIS1, POU4F1, RBPJL, CALCOCO1, H1-6, GTF2H5, LHX3, ZNF496, CTSV, YWHAB, MAP2, TBX2, TTC21B, ZNF335, TEX11, TEX12, DYNLL1, ZEB1, GTF2A1L, ZCCHC17,
NFATC4, ALKBH1, NRIP1, HELT, KANSL1L, ZFTRAF1, ANP32D, BUB1, HUS1B, CREG1, TAF7L, PLAAT1, SRA1, TMEM201, LUC7L, JAK2, RCOR2, EME1, SALL1, ABT1, ARNT2, SMAD6, RAD21L1, TFAP2D, REC8,
EDNRA, EDNRB, NEK2, PLA2G4C, CMTM3, ONECUT3, MTOR, NAV3, SCGB1A1, HMOX1, CREM, TRIM24, INCENP, SUN3, TXNL4B, POU3F2, POU3F1, PUS1, NPAS4, TSEN34, KCNJ11, TFDP3, PTBP2, KCNH2, PIAS4,
GTF2H2C, EIF3L, ANXA7, MED12L, FAF1, HOXD12, NUP62CL, SS18L1, GGN, ASCL3, MED9, PRDX1, CSNK2B, EYA3, MAFB, SNAI3, DEAF1, SETD3, WAC, RNASEL, RHEB, CENPE, ZNF768, CDK5R1, KMT5B,
HAND1, ETV3, CACYBP, RAC2, PBX2, PBX3, PBX1, LBX1, UBE2B, MRO, HIPK3, HIPK1, SMC1B, CRX, SGO1, BCHE, SHISA5, ATF5, BSX, MYORG, UBE2A, MNS1, MIDN, MED19, OSBPL8,
SKOR1, LUC7L3, LUC7L2, EPC2, TBX15, UTP15, ERN1, CASP8, AOPEP, HORMAD1, PDLIM1, RYBP, SUV39H2, DACH1, ZFP57, FIP1L1, BTD, PTGES, H2AC11, E2F7, RCL1, SNORA29, NPM3, AJUBA, ECSIT,
CCNB1IP1, RNF212, MED28, FGF22, ZMAT3, ZNF326, SRF, SYCP1, PKNOX1, MED13L, DNMT3B, DNMT3L, E2F8, ZZZ3, TOLLIP, CDX2, IRF4, CLGN, OLA1, ITFG2, MSX1, MSX2, UACA, CDK5, RERE,
DMBX1, PRKCZ, SETDB1, OXR1, SMCHD1, SNCA, CDK5R2, GSC, GLI2, GLI3, BARX2, SYCE1L, NUCB2, ITPR1, WBP11, POP4, HNF1B, POU2F3, CST3, TAF1L, HSPA2, RPL23, HR, LMNTD1, SEM1,
CCNL1, SLC2A9, ADD3, TSEN2, MTF2, CARF, GMCL1, LDB2, TPT1, SATB2, PHF19, ALX1, ALX4, BCL11A, DPY19L2, GPX4, PROP1
